Organism: Homo sapiens
Source: Harmonizome dataset DISEASES Text-mining Gene-Disease Association Evidence Scores
Set type: disease
Association: gene-disease associations from automated text-mining of biomedical literature
Measurement: association by text-mining

Genes (10):
STRA6, ZFPM2, IGHMBP2, GABRB3, FBN1, PTER, PDGFRA, PIK3C2A, TH, LAX1

Gene list: diaphragmatic eventration
